Primary carnitine deficiency
Homo sapiens, Enrichr library Rare Diseases GeneRIF Gene Lists

Set type: genes associated with a disease
Resource: https://www.ncbi.nlm.nih.gov/gene/about-generif

Genes (9):
- ETFDH (electron transfer flavoprotein dehydrogenase)
- PNPLA2 (patatin like domain 2, triacylglycerol lipase)
- ABHD5 (abhydrolase domain containing 5, lysophosphatidic acid acyltransferase)
- ETFA (electron transfer flavoprotein subunit alpha)
- CPT2 (carnitine palmitoyltransferase 2)
- SLC22A5 (solute carrier family 22 member 5)
- ETFB (electron transfer flavoprotein subunit beta)
- IFT81 (intraflagellar transport 81)
- NAGS (N-acetylglutamate synthase)
